Organism: Dictyostelium discoideum
Source: Gene Ontology annotations
Aspect: molecular function
Evidence codes: IEA electronic annotation

Genes annotated directly (1):
- pigM (DXD motif-containing protein): enables, IEA

GO term: alpha-1,4-mannosyltransferase activity
Catalysis of the transfer of a mannose residue to an oligosaccharide, forming an alpha-(1->4) linkage.
Identifier: GO:0051751
Parent terms: is a mannosyltransferase activity
